Gene set: Somatoform Disorders
Species: Homo sapiens
Database: Harmonizome dataset HuGE Navigator Gene-Phenotype Associations
Set type: phenotype
Association: gene-phenotype associations by automated GWAS curation
Measurement: genetic association by text-mining

Genes (28):
- IL1A (interleukin 1 alpha)
- IL1RN (interleukin 1 receptor antagonist)
- SLC6A3 (solute carrier family 6 member 3)
- MTHFR (methylenetetrahydrofolate reductase)
- TRPA1 (transient receptor potential cation channel subfamily A member 1)
- DRD4 (dopamine receptor D4)
- NR3C1 (nuclear receptor subfamily 3 group C member 1)
- OPRM1 (opioid receptor mu 1)
- FAAH (fatty acid amide hydrolase)
- SLC6A4 (solute carrier family 6 member 4)
- TNF (tumor necrosis factor)
- SLC6A2 (solute carrier family 6 member 2)
- TRPV1 (transient receptor potential cation channel subfamily V member 1)
- MC2R (melanocortin 2 receptor)
- SERPINA6 (serpin family A member 6)
- CRHR1 (corticotropin releasing hormone receptor 1)
- LTA (lymphotoxin alpha)
- COMT (catechol-O-methyltransferase)
- EFHC2 (EF-hand domain containing 2)
- IL1B (interleukin 1 beta)
- POMC (proopiomelanocortin)
- GCH1 (GTP cyclohydrolase 1)
- TPH1 (tryptophan hydroxylase 1)
- CRHBP (corticotropin releasing hormone binding protein)
- ABAT (4-aminobutyrate aminotransferase)
- HTR2A (5-hydroxytryptamine receptor 2A)
- TPH2 (tryptophan hydroxylase 2)
- CRH (corticotropin releasing hormone)
